Disease: Fryns syndrome
Species: Homo sapiens
Database: Orphanet rare diseases and associated genes
Description: A rare multiple congenital anomaly syndrome characterized by congenital diaphragmatic hernia (CDH) and pulmonary hypoplasia, distal limb hypoplasia and facial anomalies in addition to variable expression of additional birth defects.
Identifier: ORPHA:2059
Parent terms: is a Syndromic diaphragmatic or abdominal wall malformation; is a Multiple congenital anomalies/dysmorphic syndrome-intellectual disability; is a Genetic multiple congenital anomalies/dysmorphic syndrome-intellectual disability

Associated genes (1):
- PIGN (phosphatidylinositol glycan anchor biosynthesis class N): disease-causing germline mutation(s), PMID:27038415
